SPATS2L (Homo sapiens): relations recorded in curated interaction databases

SPATS2L interacts with ACTG1 (BioGRID) [PMID 35271311]; ADARB1 (BioGRID) [PMID 33961781]; AKR7L (BioGRID) [PMID 33961781]; ANAPC15 (BioGRID) [PMID 33961781]; ANOS1 (BioGRID) [PMID 33961781]; AP2A1 (IntAct/BioGRID) [PMID 30021884]; AR (BioGRID) [PMID 28611094]; ATP5MK (IntAct/BioGRID) [PMID 26496610]; BMI1 (IntAct/BioGRID) [PMID 34316702]; CANX (IntAct/BioGRID) [PMID 29568061]; CAPN12 (BioGRID) [PMID 33961781]; CBX6 (BioGRID) [PMID 33961781]; CEP43 (IntAct/BioGRID) [PMID 26638075]; CFH (BioGRID) [PMID 34943047]; CGAS (BioGRID) [PMID 30471916]; CLK3 (BioGRID) [PMID 33961781]; CSNK2A1 (IntAct/BioGRID) [PMID 22113938]; CTBP1 (IntAct) [PMID 31041561]; CUL1 (BioGRID) [PMID 35831314]; CUX1 (IntAct/BioGRID) [PMID 26496610]; CYLD (BioGRID) [PMID 27591049]; DCAF4 (BioGRID) [PMID 37689310]; DDRGK1 (BioGRID) [PMID 32807901]; DOT1L (BioGRID) [PMID 35850772]; DYRK1A (BioGRID) [PMID 30979931].
SPATS2L interacts with EEF1A1 (BioGRID) [PMID 34133714]; EIF3E (IntAct/BioGRID) [PMID 26496610]; ESR1 (IntAct/BioGRID) [PMID 31527615]; ESR2 (BioGRID) [PMID 29509190]; FANCC (BioGRID) [PMID 33961781]; FBL (IntAct/BioGRID) [PMID 29568061, 34079125]; FBXW7 (BioGRID) [PMID 33658012]; FGFBP1 (BioGRID) [PMID 33961781]; FGFR1 (IntAct/BioGRID) [PMID 31980649]; FGL1 (IntAct/BioGRID) [PMID 26186194, 28514442, 33961781]; FMR1 (IntAct) [PMID 31413325]; G3BP1 (BioGRID) [PMID 26777405]; GATAD1 (BioGRID) [PMID 33961781]; GNL2 (BioGRID) [PMID 33961781]; GRSF1 (BioGRID) [PMID 32877691]; H1-1 (BioGRID) [PMID 33961781]; H1-4 (BioGRID) [PMID 33961781]; H1-7 (BioGRID) [PMID 33961781]; H2AC11 (BioGRID) [PMID 33961781]; H2AC13 (BioGRID) [PMID 33961781]; H2AC15 (BioGRID) [PMID 33961781]; H2AC16 (BioGRID) [PMID 33961781]; H2AC17 (BioGRID) [PMID 33961781]; H2AC4 (BioGRID) [PMID 33961781]; H2AC8 (BioGRID) [PMID 33961781].
SPATS2L interacts with H3C1 (IntAct/BioGRID) [PMID 29568061]; H3C10 (IntAct/BioGRID) [PMID 29568061]; H3C11 (IntAct/BioGRID) [PMID 29568061]; H3C12 (IntAct/BioGRID) [PMID 29568061]; H3C2 (IntAct/BioGRID) [PMID 29568061]; H3C3 (IntAct/BioGRID) [PMID 29568061]; H3C4 (IntAct/BioGRID) [PMID 29568061]; H3C6 (IntAct/BioGRID) [PMID 29568061]; H3C7 (IntAct/BioGRID) [PMID 29568061]; H3C8 (IntAct/BioGRID) [PMID 29568061]; HDLBP (BioGRID) [PMID 36244648]; HNF4A (BIND) [PMID 14988562]; HNRNPU (IntAct/BioGRID) [PMID 26496610]; HSPA8 (BioGRID) [PMID 32687490]; IFI16 (BioGRID) [PMID 25693804, 31665637]; IFNA14 (BioGRID) [PMID 33961781]; ILF3 (BioGRID) [PMID 33961781]; ISG15 (BioGRID) [PMID 33024031]; KRR1 (BioGRID) [PMID 33961781]; LIN28A (IntAct/BioGRID) [PMID 33961781, 34816099]; LINC02912 (BioGRID) [PMID 33961781]; LRRC59 (BioGRID) [PMID 32788342, 34079125]; LSM14A (BioGRID) [PMID 29395067]; LTBR (IntAct/BioGRID) [PMID 26186194, 28514442, 33961781]; LURAP1 (BioGRID) [PMID 33961781].
SPATS2L interacts with LYAR (BioGRID) [PMID 33961781]; MAGEB2 (BioGRID) [PMID 33961781]; MCM2 (BioGRID) [PMID 25963833]; MNDA (IntAct/BioGRID) [PMID 25665578]; MYC (BioGRID) [PMID 35013218, 36424410]; MYCN (BioGRID) [PMID 35013218]; NIFK (BioGRID) [PMID 33961781]; NPM1 (BioGRID) [PMID 35271311]; OASL (BioGRID) [PMID 33961781]; OBSL1 (BioGRID) [PMID 31343991]; OGT (BioGRID) [PMID 32994395]; PLXNA3 (IntAct/BioGRID) [PMID 26496610]; PRKRA (BioGRID) [PMID 33961781]; PSIP1 (BioGRID) [PMID 35831314]; PSPC1 (BioGRID) [PMID 35271311]; PTK2 (BioGRID) [PMID 34079125]; RAF1 (BioGRID) [PMID 36244648]; RAPGEF1 (IntAct/BioGRID) [PMID 26496610]; RARA (BioGRID) [PMID 35271311]; RBFOX2 (BioGRID) [PMID 34133714]; RBM4B (BioGRID) [PMID 33961781]; RC3H1 (BioGRID) [PMID 30209976]; RPGRIP1L (IntAct/BioGRID) [PMID 26638075]; RPL10A (BioGRID) [PMID 33961781]; RPL13 (BioGRID) [PMID 33961781].
SPATS2L interacts with RPL13A (BioGRID) [PMID 33961781]; RPL14 (BioGRID) [PMID 33961781]; RPL26L1 (BioGRID) [PMID 33961781]; RPL3 (BioGRID) [PMID 33961781]; RPL31 (BioGRID) [PMID 33961781]; RPL36 (BioGRID) [PMID 33961781]; RPL4 (BioGRID) [PMID 33961781]; RPL7A (BioGRID) [PMID 33961781]; RPL8 (BioGRID) [PMID 33961781]; RPLP0 (BioGRID) [PMID 33961781]; RPS10 (BioGRID) [PMID 33961781]; RPS16 (BioGRID) [PMID 35271311]; RPS19 (BioGRID) [PMID 33961781]; RPS2 (BioGRID) [PMID 33961781]; RPS20 (BioGRID) [PMID 34079125]; RPS24 (BioGRID) [PMID 34079125]; RPS6 (BioGRID) [PMID 33961781]; RPS8 (BioGRID) [PMID 33961781]; SENP3 (BioGRID) [PMID 33961781]; SERBP1 (BioGRID) [PMID 34079125]; SET (IntAct/BioGRID) [PMID 26496610]; SGO2 (IntAct/BioGRID) [PMID 26496610]; SOX2 (BioGRID) [PMID 34732716]; SQSTM1 (BioGRID) [PMID 33545068]; SRSF1 (BioGRID) [PMID 33961781].
SPATS2L interacts with STAU1 (BioGRID) [PMID 36232890]; SURF6 (BioGRID) [PMID 33961781]; TNFRSF1B (BioGRID) [PMID 33961781]; TRIM44 (IntAct/BioGRID) [PMID 28514442, 33961781]; TRIM67 (BioGRID) [PMID 36215168]; VIRMA (BioGRID) [PMID 29507755]; WDR5 (BioGRID) [PMID 33022573]; WWP2 (BioGRID) [PMID 31048545]; XPC (IntAct) [PMID 34591642]; YBX1 (IntAct) [PMID 25497084]; ZC3H10 (BioGRID) [PMID 33961781]; ZC3H3 (BioGRID) [PMID 33961781]; ZNF574 (BioGRID) [PMID 33961781]; ZNF668 (BioGRID) [PMID 33961781]; ZRANB1 (BioGRID) [PMID 35944360]; ZRSR2 (BioGRID) [PMID 34133714].